Organism: Caenorhabditis elegans
Source: Alliance of Genome Resources disease annotations
Evidence codes: IEA electronic annotation

Associated genes (1):
- irk-2 (Inward rectifier potassium channel irk-1): implicated via orthology, IEA based on KCNJ2 (Hsa)

Disease: Andersen-Tawil syndrome
A long QT syndrome that has material basis in autosomal dominant inheritance of a mutation in the KCNJ2 gene which disrupts the rhythm of the heart's lower chambers (ventricular arrhythmia) and results in an unusually small lower jaw (micrognathia), low-set ears, and an abnormal curvature of the fingers called clinodactyly.
Identifier: DOID:0050434
Synonyms: Andersen cardiodysrhythmic periodic paralysis; Andersen cardiodysrythmic periodic paralysis; Andersen syndrome; ATS; long QT syndrome 7; LQT7
Parent terms: is a autosomal dominant disease; is a long QT syndrome
